Organism: Schizosaccharomyces pombe
Source: PomBase single-locus phenotype annotations

Genes whose perturbation gives this phenotype (1):
- ftp105 (Ubp5 interacting protein Ftp10): hid1delta (deletion, microscopy) PMID:40899782

Phenotype: abolished Golgi cisternae stacking
An abnormal Golgi morphology in which the stacking of Golgi cisternae is absent.
Identifier: FYPO:0008453
Parent terms: is a abnormal Golgi morphology
